Organism: Homo sapiens
Source: ChEA3, Enrichr query co-occurrence library
Content: the 300 genes that most often appear with the factor in gene lists submitted for enrichment analysis

Co-occurring genes (297):
GTF2IRD2, HOOK2, TXNIP, BHLHE40, DDR2, LRIG1, TP53INP1, SERPINB8, FBXO32, HHAT, NCOA3, EGR1, DPYSL2, GDF15, DDIT4, CALCOCO1, CADPS2, KLHL24, PDE4DIP, ABCA1, PNRC1, MELTF, PXDN, TCP11L2, SYTL2,
CREBRF, SORBS2, AURKB, RETREG1, COLEC11, ABCB1, PDPK1, DLEC1, ID2, NRP1, ARID5B, GNPDA1, NREP, SEMA3C, MXI1, CXCR4, SGK1, CASTOR3P, ZC3H6, LPAR1, IRS2, DDIT3, CELSR1, NDRG1, FZD9,
CPA4, SMIM29, NEURL1, GASK1B, PRKCSH, ID3, SLC7A11, PBXIP1, PKN1, GRB10, HOOK1, CCNG2, HBP1, BAZ2B, ID1, KMT2C, TSC22D3, MRPS7, CEBPD, SESN1, CPQ, ARSD, ATOSA, EPAS1, PLPPR3,
BBC3, ZBTB20, NIBAN1, NEB, NBEA, ZNF608, ISG20, MUC1, GSN, POPDC1, RHOB, FOS, ZFP36L2, PTP4A3, DEPP1, NFIA, RSRP1, CTSK, KLF4, YPEL3, YPEL2, PIK3IP1, DPYD, TRIM2, CHEK2,
ASNS, PTPRM, CTDSP2, BTG2, PBX1, CREB5, SLC7A5, ARHGAP42, CDKN1A, CHD6, CLIP2, BAMBI, SGK3, FMO4, CYBRD1, CADM1, ICAM1, LYST, SATB1, FEM1C, ATP9A, HECA, GABARAPL1, MAST4, MYO15B,
AHNAK, PIGU, NFIB, KAT6B, RPS6KA2, IQCN, ZFHX3, KCTD11, MATN2, BCL6, CXCL10, PCDHGA5, DUSP5, DYRK1B, EFNA1, ABTB1, MTUS1, GAS6, WSB1, KCNMA1, LRATD2, SMIM14, ZNF33B, FANCA, SERPINE1,
MR1, THBS1, H6PD, CD36, ST3GAL1, YPEL5, ZNF467, SOX4, ARRDC3, SELENOP, TCF7L2, ZNF395, ATF3, H2BC21, MXD4, NR3C2, SEMA3B, UBA7, PITRM1, CITED2, SLFN5, IL6R, ZNF493, JUN, CCDC92,
EIF4E3, SMAD3, ZMAT1, MEIS1, CASZ1, POLR1G, C1D, JMY, BNIP3L, ITM2C, SULF2, ZCWPW1, HMOX1, HERPUD1, FOXO3, SLC1A4, PFKP, H2AC6, MTSS1, TP53I3, ZNF117, CD44, PCMTD1, CEBPB, AUTS2,
CPEB2, CBLB, FAT4, SPRY1, FOXO1, SEMA6C, GBP2, FRAS1, ACACB, SRGAP3, PDK4, ORAI3, SLC38A1, NCOA7, TUBB2B, STON1, GOLGA8B, LRRC37A3, PMEPA1, JUNB, PINK1, GTF2I, ATOH8, MLF2, NUPR1,
NFIX, ANK3, RNF144B, SVIL, EEF1A2, CIRBP, DNPEP, ITPKB, CD82, DHRS3, TRANK1, FOXO4, HEXIM1, NRCAM, PDE4D, NEDD9, PLK2, NBPF10, SYNE2, TRAF3, PCLO, CCDC146, ITPR2, SLC1A5, UNC5B,
SREBF1, SQSTM1, VLDLR, LAMA5, GADD45B, BCL2, RGS2, CUBN, CDK6, LHFPL3, INSIG1, RHOU, BTG1, STC2, VEGFA, MYOF, AKR1C3, ZNF362, ARHGEF37, SLC22A23, PLCL1, FLNB, PLCB1, PNPLA7, RERE,
CUX1, RORA, WIPI1, LTBP3, HFE, LMO7, ANXA1, EFNA2, COL5A1, DNAJB6, OSER1, H1-2, RUNX1, LTBP1, C3, UBASH3A, DPYSL3, ZNF532, LFNG, JARID2, PLXDC2, CNKSR3

Transcription factor: GTF2IRD2B (GTF2I repeat domain containing 2B)
